# increased protein localization to nucleus during stationary phase

Organism: Schizosaccharomyces pombe
Source: PomBase single-locus phenotype annotations

A cell phenotype observed in which the localization of a protein to the nucleus is increased during stationary phase.

Genes whose perturbation gives this phenotype (2):
- ppr10 (protein Ppr10): ppr10delta (deletion, cell growth assay) PMID:36174923
- ppr2 (PPR repeat-containing protein Ppr2): ppr2delta (deletion, microscopy) PMID:38499131

Identifier: FYPO:0008043
Parent terms: is a increased protein localization to nucleus
